# Golgi reassembly

Organism: Mus musculus
Source: Gene Ontology annotations
Aspect: biological process
Evidence codes: IBA biological aspect of ancestor; IEA electronic annotation; ISO sequence orthology; ISS sequence or structural similarity

The reformation of the Golgi following its breakdown and partitioning contributing to Golgi inheritance.

Genes annotated directly (5):
- Pdcd10 (programmed cell death 10): involved in, IBA; ISO
- Stk25 (serine/threonine kinase 25 (yeast)): involved in, IEA; ISO
- Vcpip1 (valosin containing protein (p97)/p47 complex interacting protein 1): involved in, IBA; ISO
- Vps13b (vacuolar protein sorting 13B): involved in, ISS; ISO
- Ywhaz (tyrosine 3-monooxygenase/tryptophan 5-monooxygenase activation protein, zeta polypeptide): involved in, IEA; ISO

Identifier: GO:0090168
Synonyms: Golgi apparatus reassembly
Parent terms: is a Golgi organization; is a cellular component assembly; part of Golgi inheritance
